Disease: Abnormal lower motor neuron morphology
Species: Homo sapiens
Database: DisGeNET, all sources
UMLS: C1865412
Class: Finding

Score 0.1 to 0.3 (23):
DCTN1, FUS, GRN, MAPT, ATXN3, PSEN1, VCP, SQSTM1, MATR3, SIGMAR1, SETX, TARDBP, CHMP2B, TBK1, TREM2, TMEM106B, TRPM7, PLEKHG5, ALS2, SPG11, C19orf12, C9orf72, CHCHD10
